Organism: Homo sapiens
Source: Human Protein Atlas

Genes (188):
ABCA1, ADAMDEC1, ADAP2, ADH5, ADORA3, AIF1, ANTXR2, APBB1IP, APOC1, APOL4, ARRB2, ARSK, C19orf38, C1orf162, C1QA, C1QB, C1QC, C3AR1, C5AR1, C5AR2, C5orf58, CACNA2D4, CALHM6, CASS4, CATSPER1,
CCL18, CCR1, CD163, CD163L1, CD209, CD300C, CD33, CD4, CD53, CD84, CD86, CELF2, CFP, CHST11, CHST13, CLEC12A, CLEC4G, COL6A3, CPVL, CR1, CRYBB1, CSF1R, CSF2RA, CTHRC1, CTSK,
CTSS, CYBB, CYBRD1, DOK2, EBI3, EMILIN2, EVI2A, F13A1, FAP, FAR2, FBLN5, FCER1G, FCGR2B, FCGRT, FGD2, FOLR2, FPR3, FTL, GMFG, GPR137B, GPR34, HAVCR2, HCK, HCLS1, HOXB6,
HOXB7, IGSF6, IL10, IL2RA, IRF8, ITGAM, ITGB2, KCNAB2, KCNK13, LAIR1, LAMA2, LAPTM4A, LAPTM5, LCP1, LCP2, LILRA2, LILRA4, LILRB2, LILRB4, LILRB5, LINGO3, LIPA, LRRC25, LST1, LY86,
LYVE1, MAN1A1, MANEA, MARCO, MERTK, MNDA, MPEG1, MRC1, MRO, MS4A14, MS4A4A, MS4A6A, MS4A7, MYO1F, MYO7A, NCF2, NCKAP1L, NEMF, NFAM1, NID1, NLRP3, NPC2, OTOA, OTULINL, P2RY12,
P2RY13, PDE6G, PDGFRA, PEAK3, PIAS1, PIK3R5, PLA2G7, PLEK, PLTP, POSTN, PRCP, PRSS36, PTAFR, PTPRG, PTPRO, RAB39A, RASGRP4, RENBP, RGS18, RIMOC1, RIN3, RNASE1, RNASE6, S1PR4, SALL1,
SAMHD1, SCIMP, SELPLG, SIGLEC1, SIGLEC7, SIRPB2, SLA, SLAMF8, SLC15A3, SLC1A3, SLC6A12, SLC7A7, SLCO2B1, SNX10, SNX29, SPI1, SPOCK1, SPON1, SRGN, SRPX, ST18, STAB1, TCN2, TFEC, TIPE2,
TLR8, TMEM150B, TMEM236, TMEM86A, TNFSF8, TPP1, TRPM2, TYROBP, VENTX, VPS41, VSIG4, WAS, ZBTB6

Gene class: Minor Salivary Gland - Macrophages (cell type enriched in tissue)
